Disease: Lung Neoplasms
Species: Homo sapiens
Database: DisGeNET, curated associations
UMLS: C0024121
Class: Neoplastic Process

Associated genes (265):
- CDKN2A: score 0.80; CTD, UNIPROT; 4 papers
- TP53: score 0.80; CGI, CTD; 5 papers
- PTEN: score 0.70; CGI, CTD; 2 papers
- BRCA2: score 0.60; CGI, CTD; 1 papers
- EGFR: score 0.60; CGI, CTD; 7 papers
- GSTP1: score 0.60; CTD; 1 papers
- KRAS: score 0.60; CGI, CTD; 33 papers
- PIK3CA: score 0.60; CGI, CTD; 0 papers
- ERCC1: score 0.58; CGI, CTD; 1 papers
- BRAF: score 0.55; CGI, CTD; 0 papers
- CDH13: score 0.51; CTD; 1 papers
- AKT1: score 0.50; CTD; 3 papers
- SLC67A1: score 0.50; CGI, CTD; 0 papers
- STK11: score 0.50; CTD; 1 papers
- NOTCH3: score 0.42; CTD; 1 papers
- CTNNB1: score 0.40; CTD; 1 papers
- ERBB2: score 0.40; CTD; 1 papers
- FHIT: score 0.40; CTD; 2 papers
- GSTM1: score 0.40; CTD; 3 papers
- IL6: score 0.40; CTD; 1 papers
- IL10: score 0.40; CTD; 1 papers
- MET: score 0.40; CTD; 1 papers
- OGG1 (8-oxoguanine DNA glycosylase): score 0.40; CTD; 2 papers
- MAPK1: score 0.40; CTD; 2 papers
- TERT: score 0.40; CTD; 2 papers
- WT1: score 0.40; CTD; 1 papers
- IL24: score 0.40; CTD; 2 papers
- RASSF1: score 0.40; CTD; 1 papers
- CD274: score 0.40; CTD; 1 papers
- BIRC5: score 0.39; CTD; 2 papers
- GSTT1: score 0.39; CTD; 1 papers
- MYC: score 0.39; CTD; 2 papers
- TNF: score 0.39; CTD; 2 papers
- CCND1: score 0.38; CTD; 2 papers
- ESR1: score 0.38; CTD; 2 papers
- HRAS: score 0.38; CTD; 5 papers
- TGFB1: score 0.38; CTD; 3 papers
- FOXM1: score 0.37; CTD; 2 papers
- MMP1: score 0.37; CTD; 1 papers
- MPO: score 0.37; CTD; 1 papers
- FAS: score 0.36; CTD; 1 papers
- RUNX3: score 0.36; CTD; 1 papers
- MAP2K7: score 0.36; CTD; 1 papers
- RARB: score 0.36; CTD; 1 papers
- SOX2: score 0.36; CTD; 1 papers
- SPP1: score 0.36; CTD; 2 papers
- CASP8: score 0.35; CTD; 1 papers
- MAPK14: score 0.35; CTD; 1 papers
- EPHX1: score 0.35; CTD; 2 papers
- ERBB3: score 0.35; CTD; 1 papers
- GPX1: score 0.35; CTD; 1 papers
- PCNA: score 0.35; CTD; 1 papers
- XPC: score 0.35; CTD; 2 papers
- CDKN1A: score 0.34; CTD; 2 papers
- CYP1B1: score 0.34; CTD; 1 papers
- CYP2A6: score 0.34; CTD; 6 papers
- CYP24A1: score 0.34; CTD; 1 papers
- IFNG: score 0.34; CTD; 1 papers
- MAPK3: score 0.34; CTD; 2 papers
- TP73: score 0.34; CTD; 1 papers
- DNAI7: score 0.34; CTD; 1 papers
- FASLG: score 0.33; CTD; 0 papers
- BCL2L1: score 0.33; CTD; 1 papers
- CHRNA5 (cholinergic receptor nicotinic alpha 5 subunit): score 0.33; CTD; 1 papers
- MAP3K8: score 0.33; CTD; 0 papers
- CYP2E1: score 0.33; CTD; 2 papers
- DAPK1 (death associated protein kinase 1): score 0.33; CTD; 1 papers
- DNMT3A: score 0.33; CTD; 1 papers
- ERCC6: score 0.33; CTD; 1 papers
- IL1B: score 0.33; CTD; 2 papers
- MCL1: score 0.33; CTD; 2 papers
- MMP10: score 0.33; CTD; 1 papers
- MTHFR: score 0.33; CTD; 1 papers
- PTGIS: score 0.33; CTD; 1 papers
- RAF1: score 0.33; CTD; 1 papers
- TTR: score 0.33; CTD; 2 papers
- TYMS: score 0.33; CTD; 2 papers
- CLPTM1L: score 0.33; CTD; 3 papers
- MIR21: score 0.33; CTD; 1 papers
- APC: score 0.32; CTD; 1 papers
- APOE: score 0.32; CTD; 2 papers
- CEACAM1: score 0.32; CTD; 1 papers
- DDR1: score 0.32; CTD; 1 papers
- CAV1: score 0.32; CTD; 1 papers
- CDKN1B: score 0.32; CTD; 3 papers
- CHRNA3: score 0.32; CTD; 1 papers
- CYP1A2: score 0.32; CTD; 1 papers
- EFEMP1: score 0.32; CTD; 1 papers
- FEN1: score 0.32; CTD; 1 papers
- GJA1: score 0.32; CTD; 2 papers
- IL2: score 0.32; CTD; 3 papers
- PRDX1: score 0.32; CTD; 1 papers
- SERPINA1: score 0.32; CTD; 1 papers
- SFTPD: score 0.32; CTD; 2 papers
- SLC7A5: score 0.32; CTD; 1 papers
- SOX30: score 0.32; CTD; 1 papers
- CHEK2: score 0.32; CTD; 1 papers
- PDCD4: score 0.32; CTD; 1 papers
- MIR155: score 0.32; CTD; 2 papers
- ACTB: score 0.31; CTD; 1 papers
- ANXA2: score 0.31; CTD; 1 papers
- APOA1: score 0.31; CTD; 1 papers
- CALML3: score 0.31; CTD; 1 papers
- CCND2: score 0.31; CGI; 0 papers
- CHRNA7: score 0.31; CTD; 1 papers
- CRP: score 0.31; CTD; 1 papers
- ACE: score 0.31; CTD; 1 papers
- DPYD: score 0.31; CTD; 1 papers
- EGR1: score 0.31; CTD; 1 papers
- FGF9: score 0.31; CTD; 1 papers
- GAST: score 0.31; CTD; 1 papers
- GJB1: score 0.31; CTD; 2 papers
- GCLC: score 0.31; CTD; 1 papers
- NRG1: score 0.31; CTD; 1 papers
- HES1: score 0.31; CTD; 1 papers
- CCN1: score 0.31; CTD; 1 papers
- JUN (Jun proto-oncogene, AP-1 transcription factor subunit): score 0.31; CTD; 1 papers
- MARCKS: score 0.31; CTD; 1 papers
- PRKN: score 0.31; CTD; 2 papers
- PPP2R1B: score 0.31; CTD; 0 papers
- HTRA1: score 0.31; CTD; 1 papers
- ROBO1: score 0.31; CTD; 1 papers
- STAT5A: score 0.31; CTD; 1 papers
- TEP1: score 0.31; CTD; 1 papers
- TFRC: score 0.31; CTD; 1 papers
- TLR4 (toll like receptor 4): score 0.31; CTD; 1 papers
- VHL: score 0.31; CTD; 1 papers
- TP63 (tumor protein p63): score 0.31; CTD; 2 papers
- SELENBP1: score 0.31; CTD; 1 papers
- DOK2: score 0.31; CTD; 1 papers
- CXCL14: score 0.31; CTD; 1 papers
- PRDX6: score 0.31; CTD; 1 papers
- RAMP2: score 0.31; CTD; 1 papers
- BHLHE41: score 0.31; CTD; 1 papers
- DOK3: score 0.31; CTD; 1 papers
- DAB2IP: score 0.31; CTD; 1 papers
- MIR222: score 0.31; CTD; 1 papers
- MIR30A: score 0.31; CTD; 1 papers
- MIR34B: score 0.31; CTD; 2 papers
- MIR34C: score 0.31; CTD; 1 papers
- A2M: score 0.30; CTD; 2 papers
- ADA: score 0.30; CTD; 1 papers
- JAG1: score 0.30; CTD; 1 papers
- ANK3: score 0.30; CTD; 1 papers
- APOC3: score 0.30; CTD; 1 papers
- ATOX1: score 0.30; CTD; 1 papers
- AZGP1: score 0.30; CTD; 1 papers
- SERPING1: score 0.30; CTD; 1 papers
- CA12: score 0.30; CTD; 1 papers
- CCNG1: score 0.30; CTD; 1 papers
- CDKN1C: score 0.30; CTD; 2 papers
- CES1: score 0.30; CTD; 2 papers
- CHRNA2: score 0.30; CTD; 1 papers
- CHRNB4: score 0.30; CTD; 1 papers
- CLTB: score 0.30; CTD; 1 papers
- COL6A1: score 0.30; CTD; 1 papers
- CPE: score 0.30; CTD; 1 papers
- CCN2 (cellular communication network factor 2): score 0.30; CTD; 1 papers
- DNASE1L3: score 0.30; CTD; 1 papers
- DOK1: score 0.30; CTD; 1 papers
- EEF2: score 0.30; CTD; 1 papers
- EFNB2: score 0.30; CTD; 1 papers
- EMX2: score 0.30; CTD; 1 papers
- FGFR1: score 0.30; CTD; 1 papers
- FGFR2: score 0.30; CTD; 1 papers
- FOS: score 0.30; CTD; 1 papers
- FOSB: score 0.30; CTD; 1 papers
- FOSL2: score 0.30; CTD; 1 papers
- GATA6: score 0.30; CTD; 1 papers
- GC: score 0.30; CTD; 1 papers
- GPX3: score 0.30; CTD; 2 papers
- GRB7: score 0.30; CTD; 1 papers
- HMOX1: score 0.30; CTD; 2 papers
- ID3: score 0.30; CTD; 1 papers
- IDS: score 0.30; CTD; 1 papers
- IGBP1: score 0.30; CTD; 1 papers
- IRF1: score 0.30; CTD; 0 papers
- JUNB: score 0.30; CTD; 2 papers
- JUND: score 0.30; CTD; 1 papers
- LECT2 (leukocyte cell derived chemotaxin 2): score 0.30; CTD; 1 papers
- MPP1: score 0.30; CTD; 1 papers
- NFYA: score 0.30; CTD; 1 papers
- NOS2: score 0.30; CTD; 2 papers
- NOTCH2: score 0.30; CTD; 1 papers
- NPPA: score 0.30; CTD; 1 papers
- PGGT1B: score 0.30; CTD; 1 papers
- PON1: score 0.30; CTD; 1 papers
- PPBP: score 0.30; CTD; 1 papers
- PTMA: score 0.30; CTD; 1 papers
- RAD21: score 0.30; CGI; 0 papers
- RAD52: score 0.30; CTD; 1 papers
- RIT1: score 0.30; CGI; 0 papers
- CCL18: score 0.30; CTD; 1 papers
- SELENOP: score 0.30; CTD; 1 papers
- SFTPB: score 0.30; CTD; 1 papers
- SLC3A2: score 0.30; CTD; 1 papers
- SMARCC1: score 0.30; CTD; 1 papers
- SOX9: score 0.30; CTD; 1 papers
- STIM1: score 0.30; CTD; 1 papers
- TGFBR2: score 0.30; CTD; 1 papers
- TSHR (thyroid stimulating hormone receptor): score 0.30; CTD; 1 papers
- TYRP1: score 0.30; CTD; 1 papers
- UGT2B17: score 0.30; CTD; 1 papers
- WNT5A: score 0.30; CTD; 1 papers
- IL1R2: score 0.30; CTD; 1 papers
- BAP1: score 0.30; CTD; 1 papers
- IKBKG: score 0.30; CTD; 1 papers
- PDLIM4: score 0.30; CTD; 1 papers
- RNASET2: score 0.30; CTD; 1 papers
- BECN1: score 0.30; CTD; 2 papers
- MAP4K4: score 0.30; CTD; 1 papers
- IER2: score 0.30; CTD; 1 papers
- CLCA2: score 0.30; CTD; 1 papers
- SECISBP2L: score 0.30; CTD; 1 papers
- IQSEC1: score 0.30; CTD; 1 papers
- COX17 (cytochrome c oxidase copper chaperone COX17): score 0.30; CTD; 1 papers
- SPRY2: score 0.30; CTD; 1 papers
- SMC2: score 0.30; CTD; 1 papers
- ADAM28 (ADAM metallopeptidase domain 28): score 0.30; CTD; 1 papers
- EHMT2: score 0.30; CTD; 1 papers
- USP18: score 0.30; CTD; 1 papers
- HEY1: score 0.30; CTD; 1 papers
- RCHY1: score 0.30; CTD; 1 papers
- SND1: score 0.30; CTD; 1 papers
- SLCO1B3: score 0.30; CTD; 2 papers
- PYCARD: score 0.30; CTD; 1 papers
- HILPDA: score 0.30; CTD; 1 papers
- SIDT2: score 0.30; CTD; 1 papers
- CHST15: score 0.30; CTD; 1 papers
- ERGIC3: score 0.30; CTD; 1 papers
- RTEL1: score 0.30; CTD; 1 papers
- TMEM45A: score 0.30; CTD; 1 papers
- EAF2: score 0.30; CTD; 1 papers
- AVPI1: score 0.30; CTD; 1 papers
- ALX4: score 0.30; CTD; 1 papers
- ATG101: score 0.30; CTD; 1 papers
- STN1: score 0.30; CTD; 1 papers
- CWH43 (cell wall biogenesis 43 C-terminal homolog): score 0.30; CTD; 1 papers
- RIOX2: score 0.30; CTD; 1 papers
- ACSM1: score 0.30; CTD; 1 papers
- LMNTD1: score 0.30; CTD; 1 papers
- RICTOR: score 0.30; CGI; 0 papers
- ANKRD18A (ankyrin repeat domain 18A): score 0.30; CTD; 1 papers
- MIRLET7BHG: score 0.30; CTD; 1 papers
- MIR10A: score 0.30; CTD; 1 papers
- MIR127: score 0.30; CTD; 1 papers
- MIR136: score 0.30; CTD; 1 papers
- MIR146A: score 0.30; CTD; 1 papers
- MIR154: score 0.30; CTD; 1 papers
- MIR193A: score 0.30; CTD; 1 papers
- MIR224: score 0.30; CTD; 1 papers
- MIR31: score 0.30; CTD; 1 papers
- MIR98: score 0.30; CTD; 1 papers
- MIR302D: score 0.30; CTD; 1 papers
- MIR369: score 0.30; CTD; 1 papers
- MIR370 (microRNA 370): score 0.30; CTD; 1 papers
- MIR4435-2HG: score 0.30; CTD; 1 papers
- MIR409: score 0.30; CTD; 1 papers
- MIR410: score 0.30; CTD; 1 papers
- MIR511: score 0.30; CTD; 1 papers
- MIR432: score 0.30; CTD; 1 papers
- MIR494: score 0.30; CTD; 1 papers
- MIR487B: score 0.30; CTD; 1 papers
- MIR938: score 0.30; CTD; 1 papers
- CCAT1: score 0.30; CTD; 1 papers
